regulation of biomineral tissue development
Homo sapiens, Harmonizome dataset GO Biological Process Annotations 2015

Any process that modulates the frequency, rate or extent of biomineral tissue development, the formation of hard tissues that consist mainly of inorganic compounds. (Gene Ontology, GO_0070167)

Link: http://amigo.geneontology.org/amigo/term/GO:0070167
Set type: biological process

Genes (72):
BCOR, ANKH, GAS6, CYP27B1, CCR1, SRGN, ACVR1, MGP, PHOSPHO1, BMPR1A, LTBP3, MATN1, TFAP2A, DDR2, BMPR2, BMP2, FBN2, IFITM5, STATH, CREB3L1, FAM20C, DICER1, OSR1, GREM1, ADRB2,
GJA1, OSR2, NELL1, ECM1, ACVR2A, GATA1, AHSG, BMP4, ASXL2, P2RX7, BGLAP, CCL3, AMTN, MMP20, LTF, AMELX, MIA3, TGFB3, MEF2C, BMPR1B, TGFB1, KL, NFE2, PTH, SOX9,
S1PR1, BMP6, ATRAID, PKDCC, WNT6, ASPN, HIF1A, TWIST1, BMP7, ENPP1, CD276, FGF23, ACVR2B, GPM6B, WNT10B, WNT4, PTK2B, BMP2K, MEPE, TXLNG, NBR1, SMAD3
